Organism: Rattus norvegicus
Source: Gene Ontology annotations
Aspect: cellular component
Evidence codes: ISO sequence orthology

Genes annotated directly (1):
- Pgm5 (phosphoglucomutase 5): located in, ISO

GO term: spot adherens junction
A small cell-cell adherens junction assembled during the cellularization stage of insect embyrogenesis; spot adherens junctions later fuse to form the zonula adherens.
Identifier: GO:0005914
Synonyms: punctum adherens
Parent terms: is a adherens junction
